# PMC9999213-mmc3.xlsx-DEGs CSc-DEA NB MSC EC CSc Vs NB CSc MSC

Organism: Homo sapiens
Source: Enrichr library Rummagene transcription factors
Set type: gene sets mined from supplementary tables of open-access papers
Resource: https://rummagene.com/

Genes (347):
ABCC3, ABCC9, ACAD10, ACBD7, ADGRA2, ADGRA3, ADGRL3, AGK, AGT, AKAP8L, ALS2, AMOT, ANGPT1, ANKRD13A, ANXA6, AP4S1, APOBEC3B, APOBEC3D, APOBEC3F, APOBEC3G, APOBEC3H, APOL1, APOL2, ARFGEF1, ARHGAP12,
ARHGAP36, ARHGEF18, ARHGEF7, ASB14, ASCL1, ATE1, ATL2, BEND4, BGN, BHLHE40, BMAL2, C7, CAMK1G, CBLN3, CBR3, CCKAR, CCNE2, CDKN1C, CDYL, CELA3A, CELA3B, CEP131, CFI, CHCHD4, CHGB,
CHMP2B, CIART, CIDEB, CLDN12, CLEC2D, CLHC1, CNTNAP1, COX18, CPED1, CPLX2, CPVL, CRHR1, CRLF1, CTSO, CYLD, CYSLTR1, DCUN1D1, DDI2, DDIT3, DFFB, DKK2, DLK1, DNAJC1, DNAJC22, DOK6,
DUS2, DUSP26, DYNC1I1, EBF3, EDN3, EFCAB10, EFCAB6, ENKUR, EPAS1, EPB41L2, ERP27, ETNK2, EXOSC8, EYA4, F11R, F3, FAM171A1, FAM228B, FBXL2, FBXL3, FDX1, FLII, FLRT3, FLVCR2, GDPGP1,
GFRA1, GGT5, GJC2, GJC3, GLT8D2, GPBAR1, GPC3, GPR157, GPR176, GPR22, GRIK2, GSTZ1, H2AC21, H2AC4, H2AC8, H2BC11, H2BC13, H4C1, H4C11, H4C12, H4C13, H4C14, H4C15, H4C16, H4C2,
H4C3, H4C4, H4C5, H4C6, H4C8, H4C9, HAS2, HDX, HEATR5A, HK1, HOOK1, HSPA14, HTRA1, IFITM2, IFITM3, IGDCC3, IGF2, IGFBP4, IGFBP5, IGSF11, IL1RN, INSRR, ITGA6, ITM2A, ITPK1,
ITSN2, JUN, KATNAL1, KCNJ2, KIF16B, KIF1A, KIF26B, KLHL28, KRT80, LAT2, LBH, LHX8, LHX9, LIMA1, LINC02210-CRHR1, LIPT1, LMNA, LRP1, MARCHF11, MARCHF5, MFAP4, MFGE8, MNS1, MRPL30, MTDH,
MTHFR, MTRF1L, MVP, NAGK, NAP1L5, NBEAL2, NDNF, NECTIN3, NELL1, NEUROG2, NIBAN1, NIPAL2, NMB, NMU, NOL9, NPAS2, NPR2, NQO1, NRCAM, NRP1, NT5E, NTRK1, NTRK2, NTS, NXT2,
ODAM, OLFML2B, OR10Q1, OSBPL8, PARP9, PCDH17, PDE3A, PDGFRA, PDK1, PFKFB4, PI15, PIK3CA, PIKFYVE, PJVK, PLCXD3, PLEKHH1, PLEKHM3, PLPP3, PLPP4, PLPPR3, PLPPR4, PLXNA2, PLXNA4, PLXNC1, PMP22,
PPFIA2, PPM1A, PPP1R12B, PPP2R2B, PRIMPOL, PROM1, PRRG1, PRSS35, PTCHD4, PTGFRN, PTPRR, RAB38, RAP2C, RASA2, RCHY1, RD3, REV3L, RFXAP, RGS17, RGS20, RIMS1, RNF122, RWDD4, RYR3, SAMD9L,
SCAF11, SCARA3, SCN2A, SCUBE3, SEL1L3, SEMA3F, SEMA4C, SEMA6A, SERPINF1, SIX1, SLC10A4, SLC12A9, SLC29A4, SLC35A4, SLC44A1, SLC8B1, SLIT3, SMOC1, SOBP, SORD, SPAG5, SPARCL1, SPATA2, SPDYE4, SQLE,
SRSF2, ST3GAL6, ST8SIA5, STARD9, STAT1, STAT3, STON2, SUPV3L1, SUSD6, TAF4B, TBC1D16, TBX2, TDRD7, TIMP4, TIPARP, TM4SF1, TMEM167B, TMEM168, TMEM245, TNNT1, TRAF3IP2, TRAFD1, TRHDE, TRO, TRPC1,
TSNAX, TSPAN11, TSPAN8, TTC14, TTC23, TTF1, USP17L1, USP17L10, USP17L11, USP17L12, USP17L13, USP17L15, USP17L17, USP17L18, USP17L19, USP17L2, USP17L20, USP17L21, USP17L22, USP17L24, USP17L25, USP17L26, USP17L27, USP17L28, USP17L29,
USP17L3, USP17L30, USP17L4, USP17L5, USP17L6P, USP17L7, USP17L8, UTRN, VASH1, VCAM1, VEGFD, VPS51, VSNL1, VWA5A, XYLT1, ZFYVE21, ZNF143, ZNF280B, ZNF326, ZNF521, ZNF644, ZSWIM1

Study: PMC9999213
